Organism: Homo sapiens
Source: DSigDB
Evidence: approved drug, PubChem bioassay activity

Targets (18):
- CYP2C19 (cytochrome P450 family 2 subfamily C member 19)
- CYP1A2 (cytochrome P450 family 1 subfamily A member 2)
- SLC22A1 (solute carrier family 22 member 1): IC50 17.1 uM; IC50 37.0 uM
- TDP1 (tyrosyl-DNA phosphodiesterase 1): Potency 29.8554 uM
- DRD1 (dopamine receptor D1): Potency 14.1254 uM
- SLC6A4 (solute carrier family 6 member 4): Ki 0.00077 uM; IC50 0.0011 uM; IC50 0.002 uM; IC50 0.0035 uM
- CYP2D6 (cytochrome P450 family 2 subfamily D member 6 (gene/pseudogene)): Potency 6.3096 uM; Potency 25.1189 uM
- CYP3A4 (cytochrome P450 family 3 subfamily A member 4)
- SLC6A3 (solute carrier family 6 member 3): IC50 25.6 uM
- KCNH2 (potassium voltage-gated channel subfamily H member 2): IC50 3.38844 uM; IC50 3.4 uM
- SLC22A2 (solute carrier family 22 member 2): IC50 0.6 uM
- HRH1 (histamine receptor H1): IC50 0.027 uM
- CYP2C9 (cytochrome P450 family 2 subfamily C member 9)
- ADORA3 (adenosine A3 receptor): IC50 0.0044 uM
- SLC6A2 (solute carrier family 6 member 2): IC50 0.074 uM
- DRD2 (dopamine receptor D2): IC50 0.41 uM
- SLC47A1 (solute carrier family 47 member 1): IC50 10.0 uM
- HTR2A (5-hydroxytryptamine receptor 2A): IC50 0.22 uM

Compound: imipramine
